# ZSCAN25 (zinc finger and SCAN domain containing 25)

Organism: Homo sapiens
Source: ChEA3 tissue library, cervix
Content: genes co-expressed with the factor in samples of this tissue

Co-expressed genes (300):
BTBD18, ZNF79, RP11-744K17.8, CYCSP2, PDE12, RP1-261D10.1, TUBB1, RP11-63K6.1, RP11-745A24.1, RP11-757C15.4, CTC-571O20.1, MED9, NUP210L, PABPC1P1, CHRNG, SEBOX, MTND1P9, RP13-488H8.1, RRP8, AC010522.1, MYL6BP1, RP11-5P18.1, FAM86B3P, FTLP8, KLF4P1,
RPL31P52, ZMYND19P1, SLC10A1, AP000662.9, SPRYD4, RP3-522J7.5, GGCX, RP11-474L11.5, NIFKP9, NRDE2, HNRNPA3P9, KCNJ12, NUCLEOLINP1, DPRXP1, ST7L, ZNF394, PRR3, PTGDR2, POLR2J3, RP11-333E13.2, RPS20P21, RP11-680G24.4, BEST1, ZKSCAN5, GABPB1,
RP1-128O3.5, CH17-38B12.4, SLA2, RP11-392O18.2, RP11-1017G21.3, RP11-172F4.2, RP11-479I16.2, CAND2, RPL7AP6, P2RX5-TAX1BP3, AL365181.1, SLC2A3P4, H4C15, RPL29P14, MTO1, KCNJ18, KLB, TGIF1, PTCD1, RPL7AP65, AC012314.19, ZNF7, RBM4, KRT18P31, RP11-109P14.8,
LTO1, TSSK4, PPIHP1, RPL23AP30, SYS1, ERVFRD-1, RP11-98D18.7, RP11-613C6.4, AC109631.1, ALG1L13P, WDR38, RP13-122B23.9, THRSP, TRIM11, MOCS3, NPM1P19, RP11-397P13.6, RP11-71H17.1, PARP8, ZC3H12A, C12orf76, RPS16P5, RP11-203M5.6, AC019206.1, MYRF,
RP11-779O18.2, AC073063.10, HSPA8P3, LEAP2, ARFGAP2, MRPL53P1, ZNF814, SLC25A44, GARIN5B, ZNF530, RP11-22C8.1, RP11-667M19.4, CTD-2301A4.1, CIMAP1A, WDR55, AC004980.7, TRMT10B, ZNF576, PPP1R26P1, TP53TG5, TTLL9, RPL31P47, DOC2GP, ANKLE1, RP11-829H16.5,
CTD-2623H2.7, RABL2A, CTC-308K20.4, POLR2J2, AC011406.2, COX19, DNM1P38, MCF2L, ANKLE2, ATP6V0E1P1, DUSP1, CTC-370J7.1, DUSP4, AC138744.2, CLDN19, RP11-59D5__B.3, CATSPERH, ARL10, TMOD4, SECISBP2, RPL27P12, RAD1, TIMM10B, TTC21A, PHYKPL,
HYPK, RP11-792A8.3, KRT8P29, PCID2, RP11-365D23.2, METTL23, RP11-117N2.2, AC073072.1, RP11-286N22.8, RP11-478H13.4, RBM15, RPL29P2, RP11-466G12.3, RP11-109N23.5, AKR1B15, MORN1, IRF1, DYNAP, FOXL1, RPL31P60, HIGD1AP13, ZNF263, TRNT1, SUPT4H1P1, SH2D2A,
MED17, EGR1, BEST4, MYT1L, RPTOR, RPS26P43, MRPS10P1, TMEM212, GOSR2, ELOCP28, MCCD1, LY6G5B, MTND5P28, RP5-1041C10.3, BRF2, TUBB8P1, COX6CP1, STKLD1, CHP2, MPLKIP, FOXC2, PMS2CL, NENFP1, CLK3, PRR13P2,
MTCO3P29, APOL4, ERVW-1, GSTO2, U2AF1, LINC03040, H4C7, LL0XNC01-138C3.2, RP11-677M14.6, AC008759.1, RP11-201O14.2, CRIPTOP2, C20orf144, AC242988.1, AMT, DRC9, ISG20L2, MED26, ZNF408, AC083855.5, RP11-574K11.27, RP11-697E2.6, RP11-1109M24.12, LARP1P1, COG8,
SLC27A1, ATP4A, H2AZP3, CA14, DNAJC7, TMEM145, RP11-430L17.1, ZNF426, TMEM120B, EIF1AD, DNAJB7, HMGB3P5, PIGHP1, NUAK2, SMIM12, ASTL, CLN5, GP1BA, ACOT11, JMJD6, RP11-57C19.6, FBXL12, TMCO2, CYREN, SPDYE2B,
KCNB1, TIGD1, PSMD10P1, SENP3-EIF4A1, MTRNR2L11, CENPL, ZNF16, TMEM190, STK16, CDKN2AIP, ITIH1, RPS15AP11, TPPP, TPH2, ICE2P1, TTC34, AEN, RP11-180P8.4, PRAG1, SLC35E3, ABLIM2, EGFLAM, VPS33B, RP11-224O19.4, ZC3H11D,
ZNF789, URB2, RP11-557J10.3, AL049758.2, ABHD17AP3, B3GALT4, UBE2V2P4, ABHD14A-ACY1, SLC12A7, DDX19A, CABLES2, ESCO2, EPB41L4A, SNX32, ITPRIP, METTL22, SURF1, C21orf58, GARIN4, RPL21P121, KLF3P2, SLC9A5, URB1, RP11-779O18.4, TOGARAM2
